GO term: T-helper 1 cell differentiation
Species: Bos taurus
Database: Gene Ontology annotations
Description: The process in which a relatively unspecialized T cell acquires the specialized features of a T-helper 1 (Th1) cell. A Th1 cell is a CD4-positive, alpha-beta T cell that has the phenotype T-bet-positive and produces interferon-gamma.
Identifier: GO:0045063
Parent terms: is a alpha-beta T cell activation involved in immune response; is a T cell differentiation involved in immune response; is a T-helper cell differentiation; part of T-helper 1 type immune response
Child terms with annotated genes: T-helper 1 cell lineage commitment (2)
Aspect: biological process
Evidence codes: IEA electronic annotation; ISS sequence or structural similarity

Genes annotated directly (4):
- IL10 (interleukin 10): involved in, IEA
- NFKBIZ (NFKB inhibitor zeta): involved in, IEA
- SEMA4A (semaphorin 4A): involved in, IEA
- TMEM98 (transmembrane protein 98): involved in, IEA; ISS

Further genes annotated to more specific terms (2):
TBX21 MTOR
